Organism: Canis lupus familiaris
Source: Gene Ontology annotations
Aspect: biological process
Evidence codes: IEA electronic annotation

Genes annotated directly (2):
- CAV1 (caveolin 1): involved in, IEA
- FOXO1 (forkhead box O1): involved in, IEA

GO term: cellular response to hyperoxia
Any process that results in a change in state or activity of a cell (in terms of movement, secretion, enzyme production, gene expression, etc.) as a result of a stimulus indicating increased oxygen tension.
Identifier: GO:0071455
Synonyms: cellular response to hyperoxic stress; cellular response to increased oxygen tension
Parent terms: is a cellular response to increased oxygen levels; is a response to hyperoxia; is a cellular response to chemical stress
